ribosomal small subunit export from nucleus
Xenopus laevis, Gene Ontology annotations

The directed movement of a ribosomal small subunit from the nucleus into the cytoplasm.

Identifier: GO:0000056
Synonyms: ribosomal small subunit export from cell nucleus; ribosomal small subunit export out of nucleus; ribosomal small subunit transport from nucleus to cytoplasm; ribosomal small subunit-nucleus export
Parent terms: is a ribosomal subunit export from nucleus
Aspect: biological process
Evidence codes: IEA electronic annotation; IGI genetic interaction

Genes annotated directly (3):
- nup88.L (nucleoporin 88kDa L homeolog): acts upstream of or within, IEA
- nup88.S (nucleoporin 88kDa S homeolog): acts upstream of or within, IEA
- ran.L (RAN, member RAS oncogene family L homeolog): acts upstream of or within, IGI with UniProtKB:P62826 PMID:12773398
